Gene list: siae
Organism: Homo sapiens
Source: Harmonizome dataset GeneRIF Biological Term Annotations
Set type: biological term
Association: gene-biological term associations from literature-supported statements describing functions of genes
Measurement: association by literature curation
sialic acid acetylesterase. This gene encodes an enzyme which removes 9-O-acetylation modifications from sialic acids. Mutations in this gene are associated with susceptibility to autoimmune disease 6. Multiple transcript variants encoding different isoforms, found either in the cytosol or in the lysosome, have been found for this gene.[provided by RefSeq, Feb 2011] (NCBI Entrez Gene Database, 54414)

Genes (2):
SIAE SOAT1
